Organism: Danio rerio
Source: Gene Ontology annotations
Aspect: biological process
Evidence codes: IBA biological aspect of ancestor; IDA direct assay; IEA electronic annotation; ISS sequence or structural similarity

Genes annotated directly (5):
- rnaseka (ribonuclease, RNase K a): involved in, IBA
- tmem175 (transmembrane protein 175): involved in, ISS
- rnasekb (ribonuclease, RNase K b): involved in, IBA
- otop1 (otopetrin 1): involved in, IDA PMID:31160780; IEA; ISS; IBA
- hvcn1 (hydrogen voltage gated channel 1): acts upstream of or within, IDA PMID:28774948 | involved in, IEA; ISS; IBA

Genes annotated directly: involved in, IEA (43):
slc18a2, si:dkey-162b23.4, atp6v1c1b, slc9a1a, nnt, atp6v0b, slc17a6a, atp6v1c2, cox6c, mt-nd2, atp6v1g1, slc18b1, letm1, mt-atp8, slc25a14, cax2, slc9a7, slc9a2, slc9a6a, si:ch211-140m22.7, slc9d1, slc17a6b, ndufs2, mt-co3, atp6v0e1,
si:dkey-22n8.3, atp6v1h, atp6v0ca, ndufs8b, mt-nd1, atp6v0d1, si:dkey-126h10.1, atp6v1c1a, nnt2, slc15a2, cox5ab, slc18a3b, mt-co1, hcnl1, ucp2, sting1, slc18a3a, mt-nd3

Genes annotated directly: involved in, IEA; IBA (8):
atp6v0a1b atp6v1e1a otop2 atp6v0a1a si:ch73-173p19.2 tcirg1a atp6v1ab atp6v0a2a

Further genes annotated to more specific terms (4):
clcn3, mt-nd4, mt-nd5, ndufs7

GO term: proton transmembrane transport
The directed movement of a proton across a membrane.
Identifier: GO:1902600
Synonyms: hydrogen ion transmembrane transport; hydrogen transmembrane transport
Parent terms: is a monoatomic cation transmembrane transport
Child terms with annotated genes: energy coupled proton transmembrane transport, against electrochemical gradient (3); synaptic vesicle lumen acidification (3)
